Organism: Escherichia coli K-12
Source: Gene Ontology annotations
Aspect: molecular function
Evidence codes: IBA biological aspect of ancestor; IDA direct assay; IEA electronic annotation; IMP mutant phenotype

Genes annotated directly (5):
- ilvB: enables, IDA PMID:16326011; IEA; IBA
- ilvH: enables, IDA PMID:2675968; IEA; IBA
- ilvI: enables, IDA PMID:2675968; IMP PMID:4612003; IEA; IBA
- ilvM: enables, IDA PMID:9581571; IEA
- ilvN: enables, IDA PMID:16326011; IEA; IBA

Complexes and other annotated entities (3):
- Acetolactate synthase I complex: enables, IDA PMID:18193896
- Acetolactate synthase II complex: enables, IDA PMID:9581571
- Acetolactate synthase III complex: enables, IDA PMID:11243831

GO term: acetolactate synthase activity
Catalysis of the reaction: H+ + 2 pyruvate = (2S)-2-acetolactate + CO2. Can also convert 2-oxobutanoate and pyruvate to (S)-2-ethyl-2-hydroxy-3-oxobutanoate.
Identifier: GO:0003984
Parent terms: is a transketolase or transaldolase activity
